GO term: perinuclear endoplasmic reticulum membrane
Species: Schizosaccharomyces pombe
Database: Gene Ontology annotations
Description: The membrane of the perinuclear endoplasmic reticulum, which is the portion of endoplasmic reticulum, the intracellular network of tubules and cisternae, that occurs near the nucleus.
Identifier: GO:1990578
Synonyms: perinuclear ER membrane
Parent terms: is a organelle membrane; part of endoplasmic reticulum membrane; part of perinuclear endoplasmic reticulum
Aspect: cellular component
Evidence codes: HDA high-throughput direct assay; IDA direct assay; ISO sequence orthology

Genes annotated directly (7):
- pom34 (nucleoporin Pom34): is active in, HDA PMID:16823372
- brr6 (nuclear envelope protein Brr6/Brl1): is active in, HDA PMID:16823372
- csi2 (protein Csi2): is active in, HDA PMID:16823372
- nhe1 (plasma membrane/prospore membrane sodium ion/proton antiporter Nhe1/Sod2): is active in, IDA PMID:19171118
- yps1 (yapsin Yps1): is active in, HDA PMID:16823372
- ypf1 (aspartic endopeptidase Ypf1): is active in, ISO
- ltc1 (sterol transfer protein Ltc1): is active in, IDA PMID:32320462
